# Fam60a

Organism: Mus musculus
Source: miEAA, TransmiR Transcription factors precursor

microRNAs (12):
mmu-mir-7071 mmu-mir-24-1 mmu-mir-6994 mmu-mir-101c mmu-mir-3473e mmu-mir-6988 mmu-mir-3086 mmu-mir-709 mmu-mir-7070 mmu-mir-23b mmu-mir-6936 mmu-mir-27b
